# GOBP_ANTIGEN_PROCESSING_AND_PRESENTATION_OF_PEPTIDE_OR_POLYSACCHARIDE_ANTIGEN_VIA_MHC_CLASS_II

Organism: Homo sapiens
Source: MSigDB 2026.2.Hs, GO biological process

antigen processing and presentation of peptide or polysaccharide antigen via MHC class II

Members (34):
MARCHF1 HLA-DOB CTSS HLA-DOA HLA-DRB4 HLA-DRA TREM2 PYCARD PIKFYVE HLA-DQA1 DNM2 CTSF HLA-DRB3 HLA-DQB2 HLA-DQB1 HLA-DRB5 THBS1 CTSL CTSV AP3B1 CTSE CTSD LGMN HLA-DMB FCGR2B
HLA-DPA1 HLA-DQA2 HLA-DRB1 IFI30 HLA-DPB1 MARCHF8 B2M HLA-DMA ARL8B

Exact source: GO:0002504
